# Singleton-Merten Syndrome 2

Organism: Rattus norvegicus
Source: Rat Genome Database disease ontology annotations
Evidence codes: ISO sequence orthology

A syndrome with variable expression of glaucoma, aortic calcification, and skeletal abnormalities, without dental anomalies. (OMIM)

Genes annotated directly (1):
- Rig1 (RNA sensor RIG-1): ISO from OMIM; ISO from ClinVar PMID:19859543

Identifier: DOID:9002133
Synonyms: SGMRT2
Parent terms: is a Singleton Merten Syndrome
